Organism: Mus musculus
Source: Gene Ontology annotations
Aspect: cellular component
Evidence codes: IBA biological aspect of ancestor; IDA direct assay; IEA electronic annotation; IMP mutant phenotype; ISO sequence orthology; ISS sequence or structural similarity

Genes annotated directly (30):
- Hspa8 (heat shock protein family A (Hsp70) member 8): located in, ISO; IEA
- Pkp2 (plakophilin 2): located in, IDA PMID:16917092
- Krt16 (keratin 16): located in, IDA PMID:12445204
- Krt14 (keratin 14): located in, IEA; ISO
- Jup (junction plakoglobin): located in, IDA PMID:16917092
- Krt75 (keratin 75): located in, ISO | part of, IEA
- Eif6 (eukaryotic translation initiation factor 6): located in, IDA PMID:9374518
- Dsp (desmoplakin): colocalizes with, IDA PMID:16917092; IBA
- Bbln (bublin coiled coil protein): colocalizes with, IMP PMID:33857431; ISO
- Prph (peripherin): located in, IDA PMID:12642616; IEA
- Gfap (glial fibrillary acidic protein): is active in, IBA | located in, IDA (part of astrocyte; part of spinal cord) PMID:11487638; IDA PMID:12533615; IDA PMID:12878680; IDA PMID:15656993; 2 more
- Nefm (neurofilament, medium polypeptide): is active in, IBA | located in, IEA; ISO
- Adora2a (adenosine A2a receptor): located in, ISO; IEA
- Ina: is active in, IBA | located in, IEA
- Gja1 (gap junction protein, alpha 1): located in, IDA PMID:16917092
- Krt18 (keratin 18): located in, IDA PMID:10747083; IEA; ISO
- Bfsp1: is active in, IBA | located in, IDA (part of lens fiber) PMID:15037121; IDA PMID:18178558; IDA PMID:27559293
- Vim (vimentin): is active in, IBA | located in, IDA (part of astrocyte; part of spinal cord) PMID:11487638; IDA (part of lens fiber) PMID:15037121; IDA (part of stromal cell; part of testis) PMID:17882221; IDA PMID:20103531; 4 more
- Tlk2 (tousled-like kinase 2 (Arabidopsis)): located in, IDA PMID:10455159; ISO
- Mns1 (meiosis-specific nuclear structural protein 1): located in, IDA PMID:8032679
- Rtn2 (reticulon 2 (Z-band associated protein)): located in, IDA PMID:10672514
- Bfsp2: is active in, IBA | located in, IDA PMID:18178558; IDA PMID:27559293
- Nes (nestin): is active in, IBA | located in, IDA (part of neurecto-epithelial cell; part of spinal cord) PMID:9364068; ISO; IEA
- Krt8 (keratin 8): located in, IDA PMID:10747083; IEA; ISO
- Des (desmin): colocalizes with, IDA PMID:16917092 | located in, IEA
- Synm: is active in, IBA | located in, IEA; ISO; ISS
- Slc1a4 (solute carrier family 1 (glutamate/neutral amino acid transporter), member 4): located in, IDA PMID:12533615
- Sync (syncoilin): located in, IEA; ISS PMID:11053421
- Myo5a (myosin VA): located in, IDA PMID:8188282
- Nefl (neurofilament, light polypeptide): is active in, IBA | located in, IDA PMID:11034913; IDA PMID:2493000; IEA

Genes annotated directly: colocalizes with, IBA (5):
Dst, Evpl, Macf1, Plec, Ppl

Genes annotated directly: located in, ISO (5):
Krt80 Krt5 Nme2 Nefh Nme1

Further genes annotated to more specific terms (136):
Krtap12-20 Krtap9-1 Shank2 Krt36 Krtap10-22 Tchp Krtap10-24 Krt27 Krtap4-2 Krtap10-30 Vmac Krtap13-23 Krtap26-1 Krtap1-3 Krt25 Lmntd2 Krtap27-1 Krt90 Krtap10-10 Krtap4-9 Krtap13 Krt33a Krt34 Pcp4 Htr2a
Krt7 Krtap12-23 Krtap4-8 Fbf1 Krt19 Krtap9-22 Krt6b Krtap10-31 Krtap12-21 Krt40 Krtap4-24 Gper1 Gm5414 Krt78 Krtap4-27 Lmna Krtap4-1 Krtap13-22 Krt15 Krtap31-3 Krt76 Krtap10-21 Krt32 Krt6a Krtap11-1
Krt9 Dyrk1a Krtap10-35 Ldlrap1 Krtap4-26 Sack1h Krtap4-7 Krtap9-3 Krtap9-21 Krtap13-1 Krt85 Krt83 Krt77 Krt33b Krtap13-20 Krtap10-27 Krt82 Krtap16-1 Krtap12-22 Krtap9-20 Krt23 Krtap4-20 Krt87 Gsn Eppk1
Krtap12-1 Krtap4-6 Krt84 Krtap4-13 Krt28 Krt42 Krtap10-23 Cldn11 Krtap13-21 Krtap13-24 Krt86 Krt72 Krt2 Krtap31-2 Krtap3-2 Dmd Casp14 Krtap3-1 Nrp1 Narf Krtap10-28 Krt79 Krtap24-1 Lmnb2 Krt4
Krt39 Krt10 Krtap10-32 Krtap4-25 Krt71 Krtap9-5 Krt20 Krtap4-16 Krt24 Gm5478 Krt26 Krt12 Csnk1a1 Krtap10-34 Krtap5-25 Krtap1-5 Krtap31-1 Krtap3-3 Krtap4-22 Gm11939 Krt1 2310079G19Rik Krt17 Krt31 Krtap4-21
Krt35 Krtap10-33 Krt73 Krtap10-26 Krt13 Krt81 Krtap4-23 Krtap10-4 Upp2 Krtap1-4 Lmnb1

GO term: intermediate filament
A cytoskeletal structure that forms a distinct elongated structure, characteristically 10 nm in diameter, that occurs in the cytoplasm of eukaryotic cells. Intermediate filaments form a fibrous system, composed of chemically heterogeneous subunits and involved in mechanically integrating the various components of the cytoplasmic space. Intermediate filaments may be divided into five chemically distinct classes: Type I, acidic keratins; Type II, basic keratins; Type III, including desmin, vimentin and others; Type IV, neurofilaments and related filaments; and Type V, lamins.
Identifier: GO:0005882
Parent terms: is a polymeric cytoskeletal fiber; part of intermediate filament cytoskeleton
Child terms with annotated genes: lamin filament (6); neurofilament (13); keratin filament (127); type III intermediate filament (5); glial filament (1)
